spermatogenic failure 44
Rattus norvegicus, Alliance of Genome Resources disease annotations

A spermatogenic failure characterized by high prevalence of acephalic sperm and reduced progressive motility of sperm that has material basis in homozygous or compound heterozygous mutation in the CEP112 gene on chromosome 17q24.1.

Identifier: DOID:0112109
Synonyms: SPGF44
Parent terms: is a autosomal recessive disease; is a spermatogenic failure
Evidence codes: IEA electronic annotation

Associated genes (1):
- Cep112 (centrosomal protein 112): implicated via orthology, IEA based on CEP112 (Hsa)
